# MAPK targets/ Nuclear events mediated by MAP kinases

Organism: Homo sapiens
Source: miEAA, miRPathDB Reactome mature

microRNAs (28):
- hsa-miR-101-5p
- hsa-miR-106a-5p
- hsa-miR-1178-3p
- hsa-miR-125a-5p
- hsa-miR-125b-5p
- hsa-miR-185-5p
- hsa-miR-200b-3p
- hsa-miR-203a-3p
- hsa-miR-214-3p
- hsa-miR-216b-5p
- hsa-miR-3152-3p
- hsa-miR-371b-3p
- hsa-miR-3977
- hsa-miR-4288
- hsa-miR-433-3p
- hsa-miR-499a-3p
- hsa-miR-550a-3p
- hsa-miR-5696
- hsa-miR-579-3p
- hsa-miR-584-5p
- hsa-miR-632
- hsa-miR-664a-3p
- hsa-miR-664b-3p
- hsa-miR-668-3p
- hsa-miR-6750-5p
- hsa-miR-6822-5p
- hsa-miR-7973
- hsa-miR-9-3p
